nicotinamide phosphoribosyltransferase activity
Xenopus laevis, Gene Ontology annotations

Catalysis of the reaction: diphosphate + nicotinamide mononucleotide = 5-phospho-alpha-D-ribose 1-diphosphate + H+ + nicotinamide.

Identifier: GO:0047280
Parent terms: is a pentosyltransferase activity
Aspect: molecular function
Evidence codes: IEA electronic annotation

Genes annotated directly (2):
- nampt.L (nicotinamide phosphoribosyltransferase L homeolog): enables, IEA
- nampt.S (nicotinamide phosphoribosyltransferase S homeolog): enables, IEA
